BRF1
Homo sapiens, miEAA, miRTarBase mature

microRNAs (2):
hsa-miR-877-3p, hsa-miR-92a-3p
